Organism: Danio rerio
Source: Alliance of Genome Resources curated wild-type expression
Aspect: zebrafish anatomy

Genes expressed here (8):
- anxa4 (annexin A4): (Larval:Day 5, immunohistochemistry) PMID:32439761; (Larval:Protruding-mouth, immunohistochemistry) PMID:32439761; 3 more
- abcc12 (ATP binding cassette subfamily C member 12): (Larval:Day 5, immunohistochemistry) PMID:33771553
- prox1a (prospero homeobox 1a): (Larval:Protruding-mouth, immunohistochemistry) PMID:28974684
- sox9b (SRY-box transcription factor 9b): (Larval:Protruding-mouth, RNA in situ) PMID:22719264; (Larval:Protruding-mouth, RNA in situ) PMID:22537488
- alcama (activated leukocyte cell adhesion molecule a): (Larval:Day 4, immunohistochemistry) PMID:19631206; (Larval:Protruding-mouth, immunohistochemistry) PMID:28974684
- hhex (hematopoietically expressed homeobox): (Larval:Protruding-mouth, RNA in situ) PMID:31697936
- irx1a (iroquois homeobox 1a): (Adult, RNA in situ) PMID:31450023
- irx1b (iroquois homeobox 1b): (Adult, RNA in situ) PMID:31450023

Further genes annotated to more specific terms (1):
wwtr1

Structure: intrahepatic bile duct
Duct that collects bile from the bile ductules and connects to the extrahepatic bile duct.
Identifier: ZFA:0005169
Parent terms: is a anatomical entity; is a digestive system duct; part of liver
Child terms with annotated genes: intrahepatic bile duct epithelial cell (1)
